Gene set: positive regulation of neuron differentiation (GO:0045666)
Species: Drosophila melanogaster
Database: FlyEnrichr library GO Biological Process GeneRIF Predicted zscore
Set type: genes predicted for the term from their co-expression with genes already linked to it

Genes (102):
- 18w (18 wheeler)
- ab (abrupt)
- AGO1 (Argonaute-1)
- ato (atonal)
- B-H1 (BarH1)
- bowl (brother of odd with entrails limited)
- br (broad)
- Cad96Ca (Cadherin 96Ca)
- Cad99C (Cadherin 99C)
- CBP (sarcoplasmic calcium-binding protein)
- chn (charlatan)
- ci (cubitus interruptus)
- Cip4 (Cdc42-interacting protein 4)
- Cirl (Calcium-independent receptor for alpha-latrotoxin)
- comm (commissureless)
- crb (crumbs)
- CtBP (C-terminal Binding Protein)
- dac (dachshund)
- dally (division abnormally delayed)
- Delta (delta)
- Dlish (Dachs ligand with SH3s)
- Dll (Distal-less)
- dlp (dally-like)
- drl (derailed)
- ds (dachsous)
- E(spl)m8-HLH (Enhancer of split m8, helix-loop-helix)
- ec (echinus)
- EcR (Ecdysone receptor)
- ed (echinoid)
- Egfr (Epidermal growth factor receptor)
- elav (embryonic lethal abnormal vision)
- emc (extra macrochaetae)
- en (engrailed)
- Eph (Eph receptor tyrosine kinase)
- Ephrin (ephrin)
- esn (espinas)
- ewg (erect wing)
- exd (extradenticle)
- eya (eyes absent)
- eyg (eyegone)
- Fas3 (Fasciclin 3)
- fj (four-jointed)
- ft (fat)
- fw (furrowed)
- fz (frizzled)
- fz2 (frizzled 2)
- gl (glass)
- Gli (Gliotactin)
- gogo (golden goal)
- grh (grainy head)
- grn (grain)
- gukh (GUK-holder)
- hbs (hibris)
- heph (hephaestus)
- hh (hedgehog)
- hid (head involution defective)
- hth (homothorax)
- ihog (interference hedgehog)
- Inx2 (Innexin 2)
- Inx3 (Innexin 3)
- jing (jing)
- kn (knot)
- knk (knickkopf)
- mid (midline)
- mirr (mirror)
- N (Notch)
- nkd (naked cuticle)
- nmo (nemo)
- noc (no ocelli)
- Nrg (Neuroglian)
- Nrx-IV (Neurexin IV)
- numb (numb)
- ogre (optic ganglion reduced)
- pk (prickle)
- PlexB (Plexin B)
- Psi (P-element somatic inhibitor)
- rols (rolling pebbles)
- rst (roughest)
- S (Star)
- salm (spalt major)
- sano (serrano)
- sas (stranded at second)
- sdk (sidekick)
- Sema1a (Semaphorin 1a)
- Sema2b (Semaphorin 2b)
- shg (shotgun)
- sinu (sinuous)
- so (sine oculis)
- stan (starry night)
- Sxl (Sex lethal)
- TBPH (TAR DNA-binding protein-43 homolog)
- Ten-a (Tenascin accessory)
- TfAP-2 (Transcription factor AP-2)
- Toll-6 (Toll-6)
- Toll-7 (Toll-7)
- toy (twin of eyeless)
- trn (tartan)
- uif (uninflatable)
- vari (varicose)
- wg (wingless)
- wnd (wallenda)
- Wnt5 (Wnt oncogene analog 5)
